Organism: Homo sapiens
Source: ChEA3, Enrichr query co-occurrence library
Content: the 300 genes that most often appear with the factor in gene lists submitted for enrichment analysis

Co-occurring genes (298):
PXDN, CACNA1A, PTP4A3, NCOA3, COL5A1, CDKN1C, BHLHE40, HOOK2, EGR1, CHD6, CPXM1, MRC2, IGFBP5, FZD9, IGF2, COL6A2, TLE2, MN1, FOS, LRIG1, KIF26B, HHAT, LPAR1, PTPRU, TINAGL1,
CELSR1, COL1A1, COL4A2, COL18A1, IGFBP2, COL9A2, LOXL2, PALM, MRTFA, MEGF6, LTBP4, CACNA1G, MLF2, SMIM29, PLPPR3, SORCS2, MDK, MAFB, ADGRA2, FXYD6, IGFBP3, CCN2, ADGRB2, SPEG, BMF,
PMEPA1, LAMA5, DCHS1, COL6A1, NTN1, EFNB3, CDKN1A, AGRN, DDIT4, TGFB2, TSPAN18, FN1, FGFR1, SHC2, PRDM16, DLEC1, VEGFA, JUN, GPRC5C, SERPINB8, BACH2, DLL1, MDGA1, BMP7, ITM2C,
DUSP4, ADAMTS7, EPHB2, MEIS2, EFHD1, CXCL10, OLFM2, NOTCH3, ATF3, HOOK1, COL16A1, ANK1, ITGB4, NFATC4, ZNF467, LIMCH1, NR2F1, RGMA, SMAD6, VCAN, MATN2, FLNC, CDH4, SDK1, FGFR3,
CADPS2, IGFBP4, INHBB, TAGLN, CLU, THBS1, CYP26B1, KCNMA1, ARL4C, NTNG2, NKD2, AFF3, PGF, RORA, GFRA1, NGFR, MELTF, EBF3, DPYSL2, KIF26A, ADAMTS10, NPPC, ID3, RHBDL3, NDRG1,
NRXN2, OLFML2A, AURKB, TIMP3, COL2A1, CACNA1H, ATOH8, EPHA4, LOXL1, KCNH2, HTRA1, SNED1, CREB3L1, EBF1, BMP2, KLF4, PRSS23, TNS1, SERPINE2, IGDCC4, EYA2, DPYSL4, B4GALNT4, UNC5B, LGALSL,
DHRS3, LGALS12, SCARF2, ADAMTS1, CXCR4, EFNA2, SEMA3F, DDR2, TOX, DPYSL5, C1QTNF1, SCARA3, SCUBE3, GPR153, NAV2, GADD45B, CCN1, SMARCD3, COL9A3, CSF1, ADCY1, EPAS1, SULF2, CCND2, EGR2,
EPHB6, SMPD3, GAS1, ENPP2, CYP1B1, ASS1, TOX2, PREX1, TNC, LTBP2, NFIA, PKN1, SDK2, SOX9, LTBP3, COL12A1, ARID4A, SMOC1, SOX11, FST, ABCA1, NFIX, DLK1, PCDH1, CAMK2N1,
PLXNC1, EGR3, SEMA6A, TXNIP, AUTS2, PCDHGA5, ABTB2, HSPG2, BMP4, PDGFRA, ADGRG1, IRX3, STC2, COL27A1, NRN1, RGS11, FAT4, SEMA6C, MFAP2, LHFPL3, SLIT2, APCDD1, FOSL2, SEMA3B, OSER1,
THSD4, MCAM, GLI2, ACHE, FZD2, ID2, FBLN1, PBX1, FSTL1, NES, SLC40A1, CD82, FBLN2, PRKCSH, MAN1C1, FLT1, MOXD1, NAV1, LRP4, HEY1, VSIG2, WNT4, BCAT2, ZFHX4, GNG4,
CHRD, NGEF, PLXND1, EFNA5, NEBL, VGF, GPRC5B, VASH1, ID4, CPNE7, OBSCN, PRICKLE1, EPHB3, NEURL1B, MMP15, PLXNA2, ADM, NRCAM, SMOC2, PTPRN2, NR4A1, GSN, WHRN, KLF2, RTN4RL1,
CKB, SOX8, PDPK1, CERS4, CLSTN2, SLIT1, SOX4, COL14A1, NREP, GDF15, NCKAP5, COLEC11, DCLK1, SLC2A3, APOE, WNT5A, SERPINE1, NELL2, NDRG4, RHOB, SERPINF1, TIMP2, SGK1

Transcription factor: EBF4 (EBF transcription factor 4)
